# palmitic acid

Organism: Homo sapiens
Source: DSigDB
Evidence: text mining of abstracts

Genes named with it (176):
- ABCA1: PMID 20226460, 20116378, 22907305, 22350662, 20159858, 22903729
- ACACA: PMID 23069642, 21084675, 25049969, 23054173, 21494549, 21184748
- ACKR5: PMID 23467323, 22479476, 23237655, 21664458, 21664458, 23918687
- ACP2: PMID 21464135, 23295034, 23776564, 21753123, 21112343
- ACSL1: PMID 23433401, 22694860, 22694860, 23902784, 22171129, 22171129
- ACSM3: PMID 23179103, 23201699, 21420932, 23404896, 23404896
- ADIPOR1: PMID 21194380, 20470935, 22971482, 22514273, 23054173, 24129500
- ADIPOR2: PMID 21194380, 21194380, 20470935, 22971482, 23054173
- ALB: PMID 22866302, 22289081, 22289081, 23735573, 23735573, 24500687
- APEX1: PMID 24349491, 24349491, 23748360, 23748360, 22128025, 22128025
- APOBEC3B: PMID 23056264, 23056264, 22068616, 22068616, 22773878, 22773878
- APP: PMID 19805624, 22727944, 20043885, 24532802, 23986436, 23968646
- APRT: PMID 23339444, 21172433, 21939670, 20107043, 21893042, 22623960
- ARTN: PMID 22140527, 24986865, 24986865, 20805226, 23904453, 23904453
- ATF6: PMID 22383462, 22246806, 23257266, 24379348, 19609006
- ATIC: PMID 21745359, 21978671, 21172433, 21345991, 23134616, 20393162
- ATP8A2: PMID 22928498, 20154256, 23137174, 23609063, 22556413, 22530948
- AURKB: PMID 22045628, 23339444, 23813470, 20407084, 22908583, 22194285
- BBC3: PMID 21633093, 20430872, 24769730, 21995961, 25038800, 20206402
- BBS9: PMID 23343519, 22105121, 24731645, 20139028, 21517012, 22061338
- BCL2: PMID 24829923, 24709700, 21622680, 23319068, 21959296, 22311471
- C12orf57: PMID 24055535, 22948910, 20392676, 23644500, 20853818, 24242247
- CASP1: PMID 20955686, 22987396, 24055273, 22700321, 24052904, 21488066
- CASP3: PMID 24851897, 20955686, 24797379, 20226460, 22907305, 23836256
- CAV3: PMID 22479476, 23593340, 23585895, 23585895, 24471656, 24269940
- CBL: PMID 21272187, 22079418, 22079418, 23042378, 23619606, 19887568
- CBX8: PMID 24221358, 24471082, 24471082, 24680601, 24680601, 24930002
- CCL4L2: PMID 23237655, 20434320, 20660065, 23986436, 20369226, 24854865
- CEBPZ: PMID 24343717, 20363316, 22972029, 21787405, 20067288, 19875615
- CFB: PMID 20628024, 21426984, 24572279, 24643737, 23306135, 20540820
- CHUK: PMID 22340220, 20093624, 19826769, 21081149, 22314193, 21296137
- COX8C: PMID 21063109, 21315430, 24764772, 21467029, 22657530, 22387546
- CPT1A: PMID 22322067, 22982985, 23440052, 20117238, 20524206, 21795630
- CTDSP2: PMID 20356842, 20681612, 24241823, 24241823, 21352884
- CYBB: PMID 20857410, 23052231, 24843732, 20667613, 21828179, 21209957
- CYCS (cytochrome c, somatic): PMID 21054078, 20407084, 24263979, 22311471, 20798690, 25020569
- CYGB: PMID 21906327, 20697922, 24055535, 24390090, 23359794, 20022932
- CYSLTR2: PMID 20395296, 22436701, 23069642, 23331570, 24506538, 24385443
- DAG1: PMID 23833248, 22295975, 20820848, 23768354, 21447485, 20206488
- DDR2: PMID 21129759, 21616061, 21616061, 22516715, 23609063, 21685381
- DECR1: PMID 24080574, 19782152, 23214141, 23501697, 20647313, 20972732
- DGAT1: PMID 22228715, 23959725, 21810594, 22147755, 21205704, 22295975
- DGAT2: PMID 22295975, 21152956, 23440052, 20524206, 23988655, 22902781
- DHDDS: PMID 20680297, 21681225, 23393182, 23467323, 24326426, 20962926
- DHFR: PMID 22071709, 23836256, 24799027, 22532801, 21574785, 24533207
- DIANPH: PMID 20668104, 24726883, 22932195, 20506110, 23050040, 20660016
- DSC2: PMID 20334439, 20060450, 23178217, 23818079, 23218274, 24190036
- EGF: PMID 23902690, 23758196, 24158702, 20686180, 24505284, 23863407
- EPHB2: PMID 20226460, 23229720, 22085642, 21998735, 21323644, 25079440
- ERBB2: PMID 23065113, 19782152, 22767439, 23180247, 23370361
- ERN1: PMID 20970436, 23803178, 23803178, 22933109, 22246806, 23257266
- F3: PMID 22903557, 20715848, 23154296, 24973963, 23836816, 23850687
- FABP4: PMID 24917384, 20102700, 20102700, 23577002, 23531513, 20872794
- FABP7: PMID 19834748, 20721681, 24241823, 21464441, 23401290, 21041527
- FADS1: PMID 24721244, 24721244, 20299618, 21570480, 22188440, 23540683
- FADS2: PMID 20094820, 20654606, 24498178, 21093950, 21920716, 23362303
- FFAR1: PMID 24035997, 20857410, 22332921, 22332921, 24550142, 24550142
- FGF21: PMID 20506638, 22923231, 23283237, 22398021, 21084450
- FOXO1: PMID 21945815, 21545834, 22810813, 20102700, 21194380, 21152956
- GCG: PMID 22935416, 22907305, 22907305, 21756815, 22542939, 21029303
- GCK: PMID 22122470, 23492555, 23675238, 24022867, 22778220, 24069189
- GHSR: PMID 22865372, 22865372, 21084392, 21340583, 21340583, 21119572
- GINS1: PMID 20706604, 24900571, 19957048, 21213365, 20372807, 21897120
- GLI2: PMID 23251812, 20937316, 22045487, 23433401, 21745629, 22640955
- GLP1R: PMID 22390929, 20093159, 20589757, 22776329, 22363635, 23188390
- GP6 (glycoprotein VI platelet): PMID 21659500, 22228715, 22028411, 21810594, 20103701, 20103701
- GPX1: PMID 22521527, 23959721, 24452679, 23492555, 20171254, 24389817
- HEBP1 (heme binding protein 1): PMID 23201699, 21593104, 23489687, 21620957, 24597671, 23050040
- HERC2: PMID 23884778, 22391949, 22343340, 20727851, 21505982
- HK1: PMID 23339444, 19857498, 21216966, 23492555, 23257266, 21078775
- HPD: PMID 21674018, 23803178, 22331133, 23053476, 19716420
- HSD11B1: PMID 21653803, 22221450, 19674491, 23800210, 23619368
- HSP90B1: PMID 24343717, 21787405, 24189472, 22968644, 22221411
- HSPA5: PMID 20970436, 22177958, 22972029, 23680379, 21787405, 21839170
- HTT: PMID 23077216, 24705354, 22155432, 22155432, 22722716
- ICAM1: PMID 24098682, 19926177, 22661989, 22661989, 23850687, 24632039
- IDE: PMID 20053658, 21660969, 22087313, 21541314, 21194385, 21147505
- IGFBP1: PMID 20200318, 21816784, 23295034, 24100164, 20029376, 22464816
- IGLL3P: PMID 23397267, 24594393, 24083821, 21805326, 22119675, 23540683
- IL10: PMID 24593676, 21571261, 23042820, 23857174, 23563695, 22902781
- IL6: PMID 21172450, 23467323, 24606743, 24369243, 24369243, 23884544
- INS (insulin): PMID 24076449, 20972941, 21270254, 24357059, 20722978, 23493357
- INSR: PMID 23545288, 20352092, 20093624, 19826769, 20354158, 21081149
- IRF6: PMID 24606743, 23812252, 23543661, 23074239, 24532802, 20354158
- IRS1: PMID 20569275, 23774280, 22479612, 23989724, 22006247, 22046423
- IRS2 (insulin receptor substrate 2): PMID 22464705, 22479612, 21541314, 21255808, 22282245, 19758361
- IRS4: PMID 24844433, 21183973, 22899729, 22728372, 24362725, 23774280
- ISYNA1: PMID 22028411, 21810594, 21442160, 21442160, 21750518, 24858472
- LDHA: PMID 21682683, 21571261, 22071161, 22008477, 20445170, 23053476
- LEP (leptin): PMID 21679418, 22071709, 23467323, 20590733, 21411512, 21441440
- LINC01194 (long independently transcribed non-coding RNA 1194): PMID 20540820, 20333723, 21701097, 24739215, 24286356, 24906161
- LIPE: PMID 20107043, 23431266, 23675960, 23095119, 19615880, 24022867
- LPL: PMID 23160450, 22363653, 23056264, 20040693, 20040693, 22221106
- MAPK3: PMID 24080574, 20226460, 23512345, 20079751, 21518696, 23050488
- MAPK8: PMID 21968131, 20888798, 24273761, 20840863, 24475223, 24762600
- MAPK8IP2: PMID 24285710, 20840863, 24475223, 20094041, 24608675
- MMVP1: PMID 20224005, 22087313, 20063116, 23184344, 24632852, 24606881
- MPO: PMID 21717466, 22899575, 21467029, 24555327, 22809154, 20171254
- MPP2: PMID 20069570, 22350662, 23026370, 21179742, 23217387, 22972029
- MTG1 (mitochondrial ribosome associated GTPase 1): PMID 20686918, 20451389, 22157745, 22516715, 21997226
- MTOR: PMID 20977923, 24904743, 23247575, 21570480, 22899575, 25016145
- MYD88: PMID 22465073, 21172450, 21503675, 23968977, 23250746
- NAMPT: PMID 21664630, 21251239, 24554513, 21471274, 23342086, 20068143
- NDUFA5 (NADH:ubiquinone oxidoreductase subunit A5): PMID 24055535, 24339975, 21093950, 22456698, 21300801, 24486702
- NFKB1: PMID 20143175, 22302392, 19926177, 20482516, 20032992, 19826769
- NFKB2: PMID 23229720, 25020453, 22708078, 23281043, 22464705, 20369226
- NLK: PMID 20053127, 20590586, 20515260, 25049908, 24985108
- NONO: PMID 24709700, 24532802, 23986436, 22700321, 24052904, 21488066
- NR4A1: PMID 21844336, 24396871, 21048074, 22301783, 22301783
- NRIP1: PMID 23537026, 22956256, 22071161, 22923231, 22923231
- NUCB2: PMID 21426984, 21711508, 21251339, 24962669, 23378609, 23095119
- OPTN: PMID 19944438, 21811583, 22066267, 22030225, 22332921, 22085642
- PAPSS1: PMID 23766515, 23766515, 23085009, 23085009, 24376889, 24376889
- PARP2: PMID 24904743, 23050488, 20506110, 24734256, 24608675, 22436186
- PDK4: PMID 21904680, 23884778, 23069642, 23396452, 21816445, 20094041
- PDSS1: PMID 21747935, 21740904, 21740904, 22677548, 24784881, 23112049
- PDX1: PMID 21063109, 22430143, 20589757, 19610036, 21821004, 21537415
- PGD: PMID 20363834, 21209018, 22221450, 21792736, 23652462
- PGP: PMID 22556413, 21633637, 23109223, 22111039, 21940336, 23058789
- PHETA1: PMID 24320233, 22837690, 24621332, 22706145, 20965056, 21273112
- PI3: PMID 20813845, 21518696, 20410017, 22820130, 24129500
- PLA2G1B: PMID 21682683, 24678250, 23455473, 23455473, 23455473, 24337743
- PLA2G4A (phospholipase A2 group IVA): PMID 24625219, 22923652, 24349072, 23455473, 23161268, 24056970
- PLAU: PMID 23339444, 24343717, 22972029, 21821004, 23897822, 24644288
- PLIN2: PMID 24525903, 20484013, 24875360, 22807032, 22807032, 22807032
- PLXNA3 (plexin A3): PMID 22700232, 24799210, 20370733, 22366681, 20492148, 24003857
- PNPLA2: PMID 23349479, 24525903, 20107043, 23817015, 23817015, 23512750
- PNPLA3: PMID 23284930, 23042597, 21310601, 22809900, 24687585, 24917384
- POLD4: PMID 20226460, 20116378, 23319068, 23632636, 23229720, 24931668
- POMC: PMID 20714328, 21862612, 22245830, 22753716, 24424035, 23840832
- PPARA: PMID 20333723, 23376733, 23214141, 20006574, 20124434, 20494149
- PPARG: PMID 20370733, 19782152, 20107043, 24236098, 24273761, 25049969
- PPARGC1A: PMID 24533207, 24892004, 23643711, 20490453, 21245374, 21084450
- PPP2CB: PMID 20224005, 22087313, 20063116, 23184344, 24632852, 24606881
- PRL: PMID 22947594, 23232756, 24590546, 24846035, 22696377, 22956873
- PRRT2: PMID 24076449, 21986573, 24904743, 20857410, 20339310, 21660969
- PTK2B: PMID 22177958, 21998735, 21998735, 20079380, 22776329, 20006364
- PTPN1: PMID 20376545, 22041077, 22041077, 23229720, 22728372, 20417620
- REG3A: PMID 20053127, 21372807, 20590586, 20346913, 20883086, 21435393
- RHO: PMID 20471280, 21398289, 21345991, 20552438, 20552438, 20552438
- RNASEH2A: PMID 22857151, 23632636, 23489687, 20430872, 20430872, 22641094
- ROS1: PMID 24080574, 22857151, 20043885, 21620957, 24099598, 21664458
- RPS6KB1: PMID 22846606, 20429048, 24018969, 22931089, 20501874, 24129397
- SAMD12: PMID 24736210, 20473962, 20580227, 24561631, 21780546, 19818605
- SCD: PMID 21897120, 20032470, 23803178, 23540683, 24424032, 20431990
- SELPLG: PMID 21383038, 22464816, 20348369, 23857174, 24305185
- SERPINB2 (serpin family B member 2): PMID 25087956, 24597671, 20515643, 22766331, 22766331, 24493202
- SIRT1: PMID 21622680, 23329830, 21194380, 22456698, 22968147, 20844250
- SIRT3: PMID 20647045, 24263979, 21664458, 23396452, 23562377, 24762600
- SLC25A16: PMID 23419666, 20045958, 20487211, 23178217, 24292353
- SLC25A20: PMID 23072109, 23339444, 20053658, 22066267, 21258134, 23455473
- SLC2A2: PMID 23737756, 22363635, 22282245, 25079440, 23675238, 21940780
- SLC2A4 (solute carrier family 2 member 4): PMID 20087847, 20143175, 25075856, 24917384, 21474475, 21048074
- SLC7A1: PMID 20363316, 20971967, 21717466, 21717466, 22899575, 23643711
- SMPD1: PMID 21796379, 22727944, 20224005, 24892004, 23058789, 23921144
- SNRPB: PMID 22244970, 19932957, 22204889, 24555327, 23597680
- SOCS3: PMID 22808290, 23043161, 23043161, 20813836, 20526368
- SOD1: PMID 22083438, 21467029, 20178457, 23492555, 22781401, 21715262
- SOX3: PMID 21613224, 22738231, 19797232, 20063116, 21626002
- SPTLC2: PMID 25031459, 20876532, 22727944, 23134616, 23134616, 24949486
- SREBF1: PMID 22846606, 20589757, 23341695, 23341695, 22722903, 24362725
- STAT3: PMID 24446229, 20601111, 23084476, 21929682, 22808290, 20488947
- STK11: PMID 22532801, 21939670, 22363635, 22705729, 20227862, 24722377
- TAOK1: PMID 24851897, 23251812, 23229720, 21733316, 23281043, 21081149
- TBC1D4: PMID 20573988, 25000528, 20490453, 20490453, 21501347, 23238297
- TLR2: PMID 21172450, 21503675, 20434320, 22987396, 22931089, 23921144
- TLR4: PMID 24382332, 22465073, 20876532, 23251812, 24369243, 24369243
- TNF: PMID 22530948, 22530948, 23834389, 23632636, 20432169, 24432687
- TP53: PMID 24486139, 22154326, 22154326, 22233211, 22233211, 20805790
- TRAPPC9: PMID 23921143, 21121265, 21091476, 20971175, 23140688, 21232170
- TSC1: PMID 23691291, 25016145, 20431990, 22018000, 22018000
- TXN: PMID 22935416, 22696621, 21593104, 20398632, 22807033, 22709359
- UCP2: PMID 23921143, 20686918, 21034559, 20461496, 23151243, 20571903
- VEGFA: PMID 22494497, 21985606, 23295034, 23670941, 24491567, 24186874
- WDTC1: PMID 20686918, 23609063, 24065099, 22160850, 23700793, 22594284
- XBP1P1: PMID 24343717, 21937027, 24189472, 20067288, 24506538, 22968644
